Phenotype: sensitive to diethylstilbestrol
Species: Schizosaccharomyces pombe
Database: PomBase single-locus phenotype annotations
Description: A phenotype observed in the vegetative growth phase of the life cycle in which cells show increased sensitivity to diethylstilbestrol. Cells stop growing (and may die) at a concentration of diethylstilbestrol that allows wild type cells to grow.
Identifier: FYPO:0007556
Synonyms: hypersensitive to diethylstilbestrol; sensitive to DES; sensitive to diethylstilbestrol during vegetative growth
Parent terms: is a increased sensitivity to chemical during vegetative growth

Genes whose perturbation gives this phenotype (6):
- bfr1 (plasma membrane brefeldin A efflux transporter Bfr1): bfr1delta (deletion, cell growth assay) PMID:33223513
- spt7 (SAGA complex bromodomain subunit Spt7): spt7delta (deletion, cell growth assay) PMID:33223513
- spt20 (SAGA complex subunit Spt20): spt20delta (deletion, cell growth assay) PMID:33223513
- rpl502 (60S ribosomal protein L5): rpl502delta (deletion, cell growth assay) PMID:33223513
- rps1901 (40S ribosomal protein eS19): rps1901delta (deletion, cell growth assay) PMID:33223513
- rpl1202 (60S ribosomal protein uL11): rpl1202delta (deletion, cell growth assay) PMID:33223513
